Megaconial Myopathies
Homo sapiens, Harmonizome dataset DisGeNET Gene-Disease Associations

Link: https://www.disgenet.org/browser/0/1/0/C0162668
Set type: disease
Association: gene-disease associations curated from genetic association studies
Measurement: genetic association by data aggregation from genome-wide association and other genetic association studies

Genes (9):
- CAMKMT (calmodulin-lysine N-methyltransferase)
- CHKB (choline kinase beta)
- FDX2 (ferredoxin 2)
- IL1A (interleukin 1 alpha)
- IL1B (interleukin 1 beta)
- IL6 (interleukin 6)
- RRM2B (ribonucleotide reductase regulatory TP53 inducible subunit M2B)
- TNF (tumor necrosis factor)
- VDAC1 (voltage dependent anion channel 1)
